GO term: corticotropin-releasing hormone receptor 2 binding
Species: Bos taurus
Database: Gene Ontology annotations
Description: Binding to a corticotropin-releasing hormone receptor type 2 (CRHR2). The CRHR2 has several splice variants that are located in sub-cortical areas of the brain and in the periphery.
Identifier: GO:0051431
Synonyms: CRHR2 binding; type 2 corticotropin releasing factor receptor binding; type 2 corticotropin-releasing factor receptor binding
Parent terms: is a corticotropin-releasing hormone receptor binding
Aspect: molecular function
Evidence codes: IBA biological aspect of ancestor; IEA electronic annotation

Genes annotated directly (3):
- UCN3 (urocortin 3): enables, IEA
- UCN2 (urocortin 2): enables, IEA
- CRH (corticotropin releasing hormone): enables, IBA
